Organism: Homo sapiens
Source: Gene Ontology annotations
Aspect: cellular component
Evidence codes: IBA biological aspect of ancestor; IDA direct assay; IEA electronic annotation; IMP mutant phenotype; ISS sequence or structural similarity

Genes annotated directly (6):
- CNGB1: part of, ISS; IBA; IEA
- CNGA2: part of, IBA
- CNGA4: part of, IBA
- CNGB3: part of, IMP PMID:12815043; IBA
- CNGA1: part of, ISS; IBA
- CNGA3: part of, IDA PMID:12815043; IBA

GO term: intracellular cyclic nucleotide activated cation channel complex
A protein complex that forms a transmembrane channel through which cations ions may pass in response to an intracellular cyclic nucleotide binding to the channel complex or one of its constituent parts.
Identifier: GO:0017071
Parent terms: is a cation channel complex
